Organism: Caenorhabditis elegans
Source: Alliance of Genome Resources disease annotations
Evidence codes: IEA electronic annotation

Associated genes (1):
- zfh-2 (Zinc Finger and Homeobox;Zinc finger homeobox protein 4;Zinc finger protein): implicated via orthology, IEA based on ZFHX2 (Hsa), Zfhx2 (Mmu)

Disease: Marsili syndrome
A syndrome that is characterized by a lowered ability to sense pain, to experience temperature, and to sweat and that has material basis in heterozygous mutation in the ZFHX2 gene on chromosome 14q11.
Identifier: DOID:0081075
Synonyms: Congenital Analgesia, Autosomal Dominant; Indifference to Pain, Congenital, Autosomal Dominant; INSENSITIVITY TO PAIN, CONGENITAL, AUTOSOMAL DOMINANT; MARSIS
Parent terms: is a hereditary sensory and autonomic neuropathy; is a autosomal dominant disease; is a Congenital Pain Insensitivity
